Organism: Homo sapiens
Source: DGIdb

Targets (7):
- HTR2C (5-hydroxytryptamine receptor 2C): inhibitor; ChEMBL, TEND, TdgClinicalTrial
- HTR2A (5-hydroxytryptamine receptor 2A): inhibitor; ChEMBL, TEND, TdgClinicalTrial
- HRH1 (histamine receptor H1): inhibitor; GuideToPharmacology, TEND, TdgClinicalTrial
- DRD3 (dopamine receptor D3): inhibitor; ChEMBL, GuideToPharmacology, TEND, TdgClinicalTrial
- HTR2B (5-hydroxytryptamine receptor 2B): TEND, TdgClinicalTrial
- DRD2 (dopamine receptor D2): inhibitor; ChEMBL, GuideToPharmacology, TEND, TTD, TdgClinicalTrial
- DRD1 (dopamine receptor D1): TEND, TdgClinicalTrial

Compound: CHLORPROTHIXENE
